Organism: Homo sapiens
Source: Harmonizome dataset GO Biological Process Annotations
Set type: biological process
Association: gene-biological process associations from curated gene annotations
Measurement: association by literature curation

Genes (195):
PPARG, GSN, BIRC8, ALOX12, F2R, HGF, GPER1, LEF1, DIABLO, SENP1, BIRC3, CASP2, CASP1, FOXL2, ROBO1, BIRC2, APAF1, VCP, DLC1, CDKN1B, PDCD2, NLRP3, CSNK2A1, BIRC5, TNFSF15,
HERPUD1, SMAD3, PYCARD, PDCD5, CDKN2D, DPEP1, TFAP2B, FASLG, HSPD1, NLRP1, NODAL, MTCH1, SRC, CCK, GPX1, SOX2, NLRC4, MAPK9, PDCD6, EPHA7, IL24, PMAIP1, MYC, NOD1, ARRB2,
SERPINB9, ARL6IP5, TNFSF10, USP47, CRYAB, RFFL, TNFSF14, VEGFA, HMGB1, HSPE1, BCL2L11, POR, BCL10, WNT9A, ARRB1, TFAP4, IFI27, TRADD, NKX3-1, NAIP, NDUFA13, DHCR24, ACER2, MEN1, DAP,
KLF4, FIS1, HTRA2, AKT1, TRIAP1, SIAH2, DAPK1, BAD, PARK7, AVP, TP63, COL4A3, PPM1F, CASP7, YWHAE, PIDD1, CCN1, P2RX1, SOX7, TPD52L1, TNFRSF10B, CASP8AP2, VIL1, JAK2, CASP8,
PAK2, LCK, CCN2, CARD8, CASP9, RAG1, DELE1, BCL2L10, CTSH, RPS6KA3, RIPK1, S100A8, PRDX3, IGBP1, COA8, MRTFA, S100A9, WNT3A, FABP1, XDH, RACK1, BCAP31, MICAL1, PML, NLE1,
CASP10, TNFRSF10A, TNF, PLAUR, SIRT1, PAX2, MDM2, BIRC7, LAMTOR5, BID, CASP3, RNF34, FAM162A, BOK, GPI, NLRP2, MAP3K5, CRADD, CD27, RPS27L, BCL2L12, MGMT, FAS, CFLAR, EIF2AK3,
DNAJB6, F3, AIFM1, FADD, THBS1, XIAP, AQP1, NLRP12, UACA, RPS6KA1, REST, MAP2K5, NGF, ACVR1C, CD44, NOL3, BEX3, SH3RF1, DDX3X, RAF1, TNFAIP8, TRAF2, GAS6, EGLN3, IFT57,
SFRP2, MUL1, IFI6, FNIP1, PRDX5, MT3, CASP14, CDH1, ANP32B, BAK1, INTS1, BAX, IL6, SNCA, SFN, HIP1, NGFR, CYCS, BCL2L13, MMP9

Gene set: regulation of cysteine-type endopeptidase activity involved in apoptotic process
Any process that modulates the activity of a cysteine-type endopeptidase involved in apoptosis. (Gene Ontology, GO_0043281)
Link: http://amigo.geneontology.org/amigo/term/GO:0043281
